Gene list: tor signaling
Species: Homo sapiens
Database: Harmonizome dataset GO Biological Process Annotations 2015
Description: A series of molecular signals mediated by TOR (Target of rapamycin) proteins, members of the phosphoinositide (PI) 3-kinase related kinase (PIKK) family that act as serine/threonine kinases in response to nutrient availability or growth factors. (Gene Ontology, GO_0031929)
Link: http://amigo.geneontology.org/amigo/term/GO:0031929
Set type: biological process

Genes (16):
- CCDC88A (coiled-coil and HOOK domain protein 88A)
- DISC1 (DISC1 scaffold protein)
- EIF4EBP1 (eukaryotic translation initiation factor 4E binding protein 1)
- EIF4EBP2 (eukaryotic translation initiation factor 4E binding protein 2)
- FLCN (folliculin)
- FNIP1 (folliculin interacting protein 1)
- GATA3 (GATA binding protein 3)
- LARP1 (La ribonucleoprotein 1, translational regulator)
- MTOR (mechanistic target of rapamycin kinase)
- PINK1 (PTEN induced kinase 1)
- PRR5L (proline rich 5 like)
- RHEBL1 (RHEB like 1)
- RICTOR (RPTOR independent companion of MTOR complex 2)
- RPS6 (ribosomal protein S6)
- RPS6KB1 (ribosomal protein S6 kinase B1)
- RPTOR (regulatory associated protein of MTOR complex 1)
